# Anhaptoglobinemia

Organism: Homo sapiens
Source: Rat Genome Database disease ontology annotations
Evidence codes: IAGP association of genotype and phenotype

Genes annotated directly (2):
- ATP7B (ATPase copper transporting beta): IAGP from ClinVar PMID:25741868
- HP (haptoglobin): IAGP from ClinVar; IAGP from OMIM; IAGP from ClinVar PMID:25741868

Identifier: DOID:9001720
Synonyms: Ahaptoglobinemia; AHP; HP-RELATED CONDITION
Parent terms: is a blood protein disease
